umbilical cord
Homo sapiens, Harmonizome dataset TISSUES Curated Tissue Protein Expression Evidence Scores

A cord arising from the navel that connects the fetus with the placenta. (BRENDA Tissue and Enzyme Source Ontology, BTO_0001415)

Set type: tissue
Association: protein-tissue associations by integrating evidence from manual literature curation
Measurement: association by literature curation

Genes (434):
AASDH, AASDHPPT, AATF, ABCB7, ABI1, ACE, ADAM15, ADD2, ADGRE1, AFF4, AHCY, AHSA1, AHSP, AKAP12, ALAS2, ALG5, AMZ2, ANAPC11, ANAPC15, ANGPT2, ANXA2, AOAH, APOM, ARF6, ARHGAP25,
ARL1, ARL4A, ARL6IP5, ASF1A, ATOH8, ATP5MF, ATP5MG, ATP5MJ, ATP5PD, ATP6V1G1, ATRAID, AUP1, BABAM1, BAZ1A, BCL2A1, BMAL2, BRF2, BTD, BTK, BUB1B, BZW2, C1GALT1C1, C2orf15, CA5A, CARD8,
CC2D1B, CCDC167, CCDC59, CCN2, CCND3, CCRL2, CCT5, CD300A, CD300LF, CD68, CD84, CDK5RAP1, CETN2, CFAP263, CFLAR, CHMP4A, CHMP5, CHST1, CHST2, CIAO2B, CKLF, CLDND1, CLEC7A, CNIH1, CNIH4,
CNOT2, CNPY3, COA3, COL15A1, COPZ1, COQ9, COX16, CTBP2, CTDSPL2, CUX1, CUX2, CXXC5, CYLD, CYP27A1, DAPP1, DCAF13, DCPS, DDAH2, DDOST, DDX27, DGKE, DIO2, DNAJC8, DPH5, DYNLRB1,
E2F6, ECE1, EEF1E1, EIF3K, EIF3L, EIF4E2, EIF6, ELOA, ELP5, EMC4, EMCN, ENG, ENO1, ENTPD1, ERG28, ESM1, EVI2B, FADD, FARS2, FARSB, FGF5, FGFR1, FIBP, FLOT1, FLT1,
FLVCR2, FMC1, FN1, FOXP1, FUCA1, FUT7, FXYD5, FYB1, FZD5, GATB, GCDH, GFI1B, GINS2, GMFG, GNG5, GOLGA7, GOSR1, GP1BB, GPHRA, GPHRB, GPSM3, GSKIP, GSTK1, HACD3, HACL1,
HAVCR2, HBA1, HBA2, HERPUD1, HIGD1A, HIKESHI, HRH4, HUWE1, HYPK, IFT25, IFT74, IL12RB1, IMPA1, ING3, INIP, IPO9, ITGBL1, ITM2A, JAG1, JKAMP, JTB, KCNIP2, KCNMA1, KDR, KLF12,
KLHDC3, LAMTOR2, LAT2, LDHA, LIPA, LRP8, LTAP1, LTN1, LUC7L2, LYPLA1, MACROH2A1, MAGOH, MARCHF2, MED11, MED4, METTL2A, MKRN2, MMADHC, MMP9, MORF4, MPC1, MPDU1, MPP1, MRPL18, MRPL22,
MRPL27, MRPL32, MRPL33, MRPL37, MRPL38, MRPL42, MRPL48, MRPL51, MRPS17, MRPS18B, MRPS23, MRPS24, MRPS28, MRPS7, MS4A7, MSRB1, MTCH2, MTERF4, MTFP1, MTM1, MTRES1, MYD88, MYL9, MYLK, NACA,
NACA3P, NCF1, NCF1C, NCF2, NDOR1, NDRG1, NDST1, NDUFA2, NDUFA3, NDUFA7, NDUFAF4, NDUFB1, NDUFB10, NDUFB2, NDUFB6, NDUFB8, NDUFB9, NDUFC1, NDUFC2, NDUFS5, NELFCD, NHP2, NIP7, NIPSNAP3A, NLRP3,
NOP16, NOP58, NOS3, NSFL1C, NSMCE1, NT5C3A, NUCB1, NUDT5, ORMDL1, ORMDL2, OSER1, OSTC, OSTM1, OTUB1, P2RX7, P4HA3, PAIP2, PARP9, PDE4D, PDZD11, PFDN2, PGD, PGS1, PHLDA2, PIGP,
PIGY, PLA2G2D, PLAT, PLTP, PMPCB, PNISR, PNRC2, POLI, POLR1C, POMP, POP5, PPA2, PPBP, PPHLN1, PPIF, PPP1CB, PPP1R15A, PPP2R5C, PRKAA1, PRKD2, PRPF40A, PRSS23, PSMA7, PSMC4, PTAFR,
PTPN11, PTPN6, RAB23, RABGAP1, RAN, RANGRF, RARG, RBM22, RBM8A, RCL1, RFXANK, RIPK1, RNF181, RORA, RPL14, RPL26L1, RPL36, RPRD2, RRP36, RTCB, RTN4, S1PR1, SAE1, SARAF, SARNP,
SCAMP1, SCARF1, SCFD1, SCIMP, SDCCAG8, SDR42E1, SEC22B, SEC61G, SELE, SELENOK, SERF2, SETD2, SF3A2, SIGLEC15, SIRPB2, SKIL, SLC12A6, SLC2A5, SLC60A2, SLC7A7, SLMAP, SMAD7, SMC3, SMIM24, SON,
SPAG7, SPCS1, SPRY4, SRRM2, SSU72, STAC, STOML2, STX5, STXBP6, STYX, SUCNR1, SUPV3L1, SWAP70, TBC1D7, TBCA, TBCK, TCF15, TDP2, TECR, TESPA1, TFIP11, THYN1, TIMM17B, TIMM21, TLE5,
TMEM106A, TMEM138, TMEM14C, TMEM216, TMEM230, TMEM258, TMEM59, TMEM69, TMEM9, TNFAIP2, TNFAIP8, TNFRSF25, TNFSF15, TNFSF18, TRAPPC2L, TRAPPC4, TRAPPC6A, TRAT1, TRIAP1, TRMO, TRMT112, TRNT1, TXNDC17, TYROBP, UBE2E3,
UBE2J1, UFC1, UNC50, UQCR10, USP39, UXT, VAMP1, VAMP5, VCAM1, VDAC3, VNN1, VOPP1, VPS26A, VPS4B, VTA1, VWF, ZC3H15, ZC3H7A, ZC3HC1, ZCCHC17, ZCCHC7, ZDBF2, ZDHHC17, ZMYM5, ZNF254,
ZNF326, ZNF385A, ZNF571, ZNF581, ZNF706, ZNF71, ZNF713, ZRANB1, ZYX
